Organism: Homo sapiens
Source: MSigDB 2026.2.Hs, GO biological process

Members (221):
RPS27, EIF3D, RPL19, CDK5RAP3, RPS3, EIF2B1, RPLP2, RPL8, RBM4, RPL21, RPS9, DAP, MTRFR, IGF2BP1, YTHDF2, RPL13A, EEF1D, EIF3J, EIF3L, EIF2S2, NPM1, MRPL58, RPL3L, RPL14, GAPDH,
HHEX, RPL7, EPRS1, PRRC2B, GIGYF2, MTOR, PRRC2A, FTSJ1, RPL11, RPL18A, HABP4, RCHY1, RPS5, GTPBP1, YBX3, RPS11, SARS1, RPL6, RPS16, RPL39, EIF4E2, EIF3B, EIF2B5, RPS27A, ANKZF1,
EIF4A1, RPL36A, EIF5, TRNT1, NCK1, EIF3K, SH3BGRL, RPL23, DRG2, RPL37A, DHX36, RPL27, EIF3E, RPLP1, RPL28, ASCC2, HNRNPU, EIF2B4, VCP, RACK1, FAU, EIF4A2, RPS19, GCN1, DRG1,
RPL36AL, SERBP1, RPS24, RPL17, PAIP1, RPL38, RPS23, LTN1, METTL3, RPL5, RNF25, RPL39L, RPL12, CNBP, DHX29, KLHDC10, AKT2, EEF2, RPL10, RPL27A, RPS29, RPS17, EIF3G, RPL18, CPEB3,
RPL22, SKIC3, RNF14, EIF2B2, TCF25, EIF3M, RPS7, YBX1, PIWIL2, RPS13, ZNF598, USP10, ZNF385A, EIF2S3, HNRNPD, TRIP4, DENR, HBS1L, RPS8, RPL35A, EIF3F, NPLOC4, EIF3I, PELO, RPL15,
DAPL1, PTRH1, RPS21, RPS3A, RPL41, RPL3, MTIF2, EIF3H, NMNAT2, NCBP1, NEMF, LIN28A, RPL9, SAYSD1, HTATIP2, RPLP0P6, RPL26L1, RPS20, SKIC2, AARS1, RPL22L1, PKP1, RPL31, EIF2B3, PARP16,
RPL29, RPL4, ZC3H15, DDRGK1, RPL32, UFL1, SKIC8, RPS10, RPL10A, CPEB2, RPS28, RPS2, RPS18, EIF3CL, RPS15, RPL30, ZCCHC13, RPL23A, ABCE1, EIF2AK2, EIF3C, MCTS2, CPEB1, RPS15A, RPSA,
RPL36, MCTS1, RPL39P5, EIF2S3B, RPL24, EIF3A, FMR1, RPL13, MTRES1, EIF4G1, CSDE1, RPLP0, UBA52, RPL35, RPL34, ALKBH3, UNK, RPSA2, PKM, UFD1, PABPC1, NCBP2, ETF1, RPS4X, RPL26,
MIF4GD, RPS12, RPS6, PRRC2C, CPEB4, RPL7A, SLBP, IMPACT, UFSP2, ELAC1, CUL2, RBM24, EIF2D, ASCC3, RPS25, RPS14, DHX9, RPL37, SMYD5, SYNCRIP, RPS26

Set: GOBP_CYTOPLASMIC_TRANSLATION
cytoplasmic translation
Exact source: GO:0002181
